# MP_ABNORMAL_CATECHOLAMINE_LEVEL

Organism: Mus musculus
Source: MSigDB 2026.2.Mm, Mammalian Phenotype Ontology

any anomaly in the amount of catecholamines, including adrenaline, noradrenaline and L-dopamine; catecholamines are act as hormones or neurotransmitters and are derived from the amino acid tyrosine

Members (143):
- Acvrl1 (activin A receptor, type II-like 1)
- Adcy2 (adenylate cyclase 2)
- Adcyap1 (adenylate cyclase activating polypeptide 1)
- Adgrl3 (adhesion G protein-coupled receptor L3)
- Adh7 (alcohol dehydrogenase 7 (class IV), mu or sigma polypeptide)
- Adipoq (adiponectin, C1Q and collagen domain containing)
- Agrp (agouti related neuropeptide)
- Agtr2 (angiotensin II receptor, type 2)
- Aldh7a1 (aldehyde dehydrogenase family 7, member A1)
- Alkal2 (ALK and LTK ligand 2)
- Apba1 (amyloid beta precursor protein binding family A member 1)
- Aqp4 (aquaporin 4)
- Arhgef10 (Rho guanine nucleotide exchange factor 10)
- Arrdc3 (arrestin domain containing 3)
- Atp7a (ATPase, copper transporting, alpha polypeptide)
- Bmal1 (basic helix-loop-helix ARNT like 1)
- Braf (B-Raf proto-oncogene, serine/threonine kinase)
- C2cd5 (C2 calcium-dependent domain containing 5)
- Cacna1a (calcium channel, voltage-dependent, P/Q type, alpha 1A subunit)
- Cacna1c (calcium channel, voltage-dependent, L type, alpha 1C subunit)
- Calca (calcitonin/calcitonin-related polypeptide, alpha)
- Cd81 (CD81 antigen)
- Cdh2 (cadherin 2)
- Cdnf (cerebral dopamine neurotrophic factor)
- Celf6 (CUGBP, Elav-like family member 6)
- Chga (chromogranin A)
- Chgb (chromogranin B)
- Chrm1 (cholinergic receptor, muscarinic 1, CNS)
- Chrm5 (cholinergic receptor, muscarinic 5)
- Cmya5 (cardiomyopathy associated 5)
- Cntnap4 (contactin associated protein-like 4)
- Comt (catechol-O-methyltransferase)
- Crh (corticotropin releasing hormone)
- Cyp11a1 (cytochrome P450, family 11, subfamily a, polypeptide 1)
- Dbh (dopamine beta hydroxylase)
- Ddc (dopa decarboxylase)
- Dnajc12 (DnaJ heat shock protein family (Hsp40) member C12)
- Drd2 (dopamine receptor D2)
- Drd3 (dopamine receptor D3)
- Drd4 (dopamine receptor D4)
- Egln3 (egl-9 family hypoxia-inducible factor 3)
- En1 (engrailed 1)
- Epas1 (endothelial PAS domain protein 1)
- Erbb3 (erb-b2 receptor tyrosine kinase 3)
- Esr2 (estrogen receptor 2 (beta))
- Fez1 (fasciculation and elongation protein zeta 1)
- Ffar3 (free fatty acid receptor 3)
- Foxp2 (forkhead box P2)
- Fto (FTO alpha-ketoglutarate dependent dioxygenase)
- Fyn (Fyn proto-oncogene, Src family tyrosine kinase)
- Gch1 (GTP cyclohydrolase 1)
- Gjb6 (gap junction protein, beta 6)
- Gnas (GNAS complex locus)
- Gpr37 (G protein-coupled receptor 37)
- Gpr88 (G-protein coupled receptor 88)
- Grm2 (glutamate receptor, metabotropic 2)
- Gstm1 (glutathione S-transferase, mu 1)
- Hdc (histidine decarboxylase)
- Hint2 (histidine triad nucleotide binding protein 2)
- Hipk2 (homeodomain interacting protein kinase 2)
- Hprt1 (hypoxanthine phosphoribosyltransferase 1)
- Htr1a (5-hydroxytryptamine (serotonin) receptor 1A)
- Il6 (interleukin 6)
- Kcnj6 (potassium inwardly-rectifying channel, subfamily J, member 6)
- Khdrbs2 (KH domain containing, RNA binding, signal transduction associated 2)
- Kl (klotho)
- Lag3 (lymphocyte-activation gene 3)
- Lep (leptin)
- Lpar1 (lysophosphatidic acid receptor 1)
- Lrrk2 (leucine-rich repeat kinase 2)
- Lrtm2 (leucine-rich repeats and transmembrane domains 2)
- Ly6e (lymphocyte antigen 6 family member E)
- Maf1 (MAF1 homolog, negative regulator of RNA polymerase III)
- Maoa (monoamine oxidase A)
- Mapk10 (mitogen-activated protein kinase 10)
- Mc2r (melanocortin 2 receptor)
- Mdk (midkine)
- Mecp2 (methyl CpG binding protein 2)
- Miat (myocardial infarction associated transcript (non-protein coding))
- Mrap2 (melanocortin 2 receptor accessory protein 2)
- Nenf (neuron derived neurotrophic factor)
- Nos3 (nitric oxide synthase 3, endothelial cell)
- Npas2 (neuronal PAS domain protein 2)
- Nppa (natriuretic peptide type A)
- Nr3c1 (nuclear receptor subfamily 3, group C, member 1)
- Nr4a2 (nuclear receptor subfamily 4, group A, member 2)
- Ntf3 (neurotrophin 3)
- Ntsr1 (neurotensin receptor 1)
- Oprl1 (opioid receptor-like 1)
- Pah (phenylalanine hydroxylase)
- Park7 (Parkinson disease (autosomal recessive, early onset) 7)
- Pdc (phosducin)
- Per1 (period circadian clock 1)
- Pgam5 (phosphoglycerate mutase family member 5)
- Phox2b (paired-like homeobox 2b)
- Pink1 (PTEN induced putative kinase 1)
- Pitx3 (paired-like homeodomain transcription factor 3)
- Pla2g4a (phospholipase A2, group IVA (cytosolic, calcium-dependent))
- Plat (plasminogen activator, tissue)
- Pnkd (paroxysmal nonkinesiogenic dyskinesia)
- Pnmt (phenylethanolamine-N-methyltransferase)
- Pomc (pro-opiomelanocortin-alpha)
- Ppargc1a (peroxisome proliferative activated receptor, gamma, coactivator 1 alpha)
- Prkaa2 (protein kinase, AMP-activated, alpha 2 catalytic subunit)
- Prkn (parkin RBR E3 ubiquitin protein ligase)
- Prl (prolactin)
- Ptger1 (prostaglandin E receptor 1 (subtype EP1))
- Pts (6-pyruvoyl-tetrahydropterin synthase)
- Rims2 (regulating synaptic membrane exocytosis 2)
- Rnf180 (ring finger protein 180)
- Rora (RAR-related orphan receptor alpha)
- Rtl4 (retrotransposon Gag like 4)
- Sgce (sarcoglycan, epsilon)
- Sh3kbp1 (SH3-domain kinase binding protein 1)
- Slc17a9 (solute carrier family 17, member 9)
- Slc18a2 (solute carrier family 18 (vesicular monoamine), member 2)
- Slc22a3 (solute carrier family 22 (organic cation transporter), member 3)
- Slc23a2 (solute carrier family 23 (nucleobase transporters), member 2)
- Slc25a12 (solute carrier family 25 (mitochondrial carrier, Aralar), member 12)
- Slc6a2 (solute carrier family 6 (neurotransmitter transporter, noradrenalin), member 2)
- Slc6a3 (solute carrier family 6 (neurotransmitter transporter, dopamine), member 3)
- Slitrk1 (SLIT and NTRK-like family, member 1)
- Slitrk2 (SLIT and NTRK-like family, member 2)
- Snap25 (synaptosomal-associated protein 25)
- Snca (synuclein, alpha)
- Sorcs2 (sortilin-related VPS10 domain containing receptor 2)
- Spr (sepiapterin reductase)
- Sstr2 (somatostatin receptor 2)
- Stat6 (signal transducer and activator of transcription 6)
- Taar1 (trace amine-associated receptor 1)
- Tacr1 (tachykinin receptor 1)
- Tafa1 (TAFA chemokine like family member 1)
- Tgfb2 (transforming growth factor, beta 2)
- Th (tyrosine hydroxylase)
- Tnc (tenascin C)
- Tor1a (torsin family 1, member A (torsin A))
- Ube3a (ubiquitin protein ligase E3A)
- Ubr3 (ubiquitin protein ligase E3 component n-recognin 3)
- Ucp2 (uncoupling protein 2 (mitochondrial, proton carrier))
- Vav2 (vav guanine nucleotide exchange factor 2)
- Vav3 (vav guanine nucleotide exchange factor 3)
- Vgf (VGF nerve growth factor inducible)
- Vps35 (VPS35 retromer complex component)

Exact source: MP:0011479
